Organism: Homo sapiens
Source: Human Phenotype Ontology gene annotations

Genes with this phenotype in their diseases (1):
- ACTA2 (actin alpha 2, smooth muscle): multisystemic smooth muscle dysfunction syndrome (OMIM:613834, 2/5)

Phenotype: Common carotid artery aneurysm
An abnormal widening (dilatation) of the common carotid artery.
Identifier: HP:0034325
Parent terms: is a Abnormal common carotid artery morphology
